# ZNF518A (zinc finger protein 518A)

Organism: Homo sapiens
Source: TFLink, small- and large-scale evidence

Targets (2308):
AAAS, AAK1, AAR2, AARS2, ABCB7, ABCD4, ABHD13, ABHD17A, ABHD17B, ABT1, ACACA, ACAD10, ACBD3, ACBD5, ACER3, ACKR2, ACOX3, ACTR3B, ACTR8, ADA, ADAM17, ADAP2, ADAR, ADAT1, ADAT2,
ADNP2, ADO, ADPRM, ADPRS, ADRA1A, ADSS2, AFG2A, AGGF1, AGMAT, AHCYL2, AHR, AHSA1, AIMP1, AK2, AK6, AKAP9, AKR1A1, AKT2, ALDH9A1, ALDOA, ALG1, ALG10, ALG10B, ALG13, ALG14,
ALG2, ALG8, ALKBH1, ALKBH2, ALKBH3, ALPK1, AMBRA1, ANAPC15, ANAPC5, ANGEL1, ANGPTL6, ANKEF1, ANKHD1, ANKHD1-EIF4EBP3, ANKIB1, ANKRD13A, ANKRD13D, ANKRD24, ANKRD31, ANKRD42, ANKRD54, ANKS3, ANTXR1, ANXA4, AP1AR,
AP1B1, AP1S3, AP3M2, AP3S2, AP5Z1, APBB2, APC, APEX2, API5, APMAP, APPL2, AQR, ARB2A, AREL1, ARF4, ARFIP1, ARFRP1, ARHGAP1, ARHGAP11B, ARHGAP22, ARHGAP24, ARHGEF1, ARHGEF7, ARID3B, ARIH2,
ARK2N, ARL14EP, ARL16, ARL5B, ARMC3, ARMH3, ARPC1A, ARPC3, ARPP19, ARSK, ARV1, ASAH2B, ASB1, ASB3, ASB6, ASCC2, ASXL2, ASXL3, ATAD1, ATAD2, ATAD3A, ATAD3B, ATF4, ATF7IP2, ATG101,
ATG14, ATG16L1, ATG5, ATN1, ATP13A1, ATP2B4, ATP5F1B, ATP5MC3, ATP5ME, ATP5MJ, ATP5MK, ATP5PF, ATP6V1D, ATP6V1G2, ATP6V1G2-DDX39B, ATP7A, ATP9B, ATXN2L, AURKAIP1, AURKB, B3GALT6, B9D1, BAALC, BAG1, BANF1,
BANP, BAZ2B, BBS1, BBS10, BBS4, BCAS2, BCAS3, BCCIP, BCDIN3D, BCKDHA, BCL2L13, BCL6, BECN1, BFAR, BIN3, BLCAP, BLOC1S1, BLOC1S5, BLOC1S5-TXNDC5, BLTP1, BLTP3B, BLZF1, BMS1, BNIP2, BOD1L1,
BORCS6, BORCS7, BORCS7-ASMT, BPGM, BRAP, BRCA1, BRD8, BRF2, BRPF1, BRWD1, BTAF1, BTK, BUB3, C12orf43, C12orf76, C15orf40, C16orf86, C17orf100, C17orf75, C18orf21, C19orf47, C19orf53, C1GALT1C1L, C1orf105, C1orf52,
C1orf74, C1orf87, C22orf46P, C2CD2L, C4orf46, C5orf22, C5orf34, C5orf63, C6orf120, C6orf141, C6orf89, C7orf25, C8orf58, C9orf85, CAAP1, CACNG8, CACTIN, CACYBP, CAGE1, CALM1, CALM2, CALM3, CAPN10, CAPZB, CARD8,
CARS1, CASD1, CATSPERD, CBR1, CCAR1, CCAR2, CCDC137, CCDC14, CCDC142, CCDC25, CCDC28A, CCDC28A-AS1, CCDC40, CCDC47, CCDC51, CCDC59, CCDC6, CCDC71, CCDC71L, CCDC9, CCDC91, CCL4, CCNC, CCND3, CCNT1,
CCSER1, CCT2, CCT6B, CCT8, CCZ1, CCZ1B, CD160, CD2BP2, CD70, CDC123, CDC16, CDC26, CDC37L1, CDC50A, CDCA7, CDIP1, CDK11A, CDK11B, CDK12, CDK17, CDK4, CDK5RAP1, CDKAL1, CDKL3, CDO1,
CDON, CEACAM21, CEBPZ, CECR2, CENPL, CENPP, CENPQ, CENPV, CEP112, CEP15, CEP295, CEP44, CEP57, CEP70, CEP76, CFAP20, CFAP298, CFAP298-TCP10L, CFAP299, CFAP410, CFAP57, CFAP68, CFAP77, CFTR, CHCHD2,
CHCHD5, CHD2, CHERP, CHFR, CHMP1A, CHMP2A, CHMP4B, CHMP5, CHUK, CIAO1, CIAO2A, CIAPIN1, CINP, CIPC, CIRSR, CLASRP, CLDN12, CLDN23, CLINT1, CLN3, CLNS1A, CLSPN, CLTC, CMSS1, CNBD2,
CNDP2, CNOT8, CNST, COA1, COA5, COASY, COG2, COG3, COG8, COIL, COL20A1, COMMD10, COMMD2, COMMD4, COMMD5, COMMD6, COPA, COPS2, COPS3, COPS4, COPS7A, COPS7B, COPS8, COPS9, COQ10A,
COQ3, COQ4, COQ6, COQ7, COQ9, COX10, COX15, COX16, COX5B, COX7A2, COX7C, COXFA4, CPEB4, CPPED1, CPSF4, CPSF7, CRADD, CREB3, CRIPT, CRK, CRYZ, CSAD, CSNK1G1, CSNK2A1, CSTF2,
CSTF2T, CSTF3, CTDNEP1, CTDSPL2, CTNNA2, CTR9, CTTNBP2NL, CTU1, CUL7, CUTC, CWC15, CWC25, CWC27, CXXC1, CYB561D2, CYCS, CYP20A1, CYP2E1, CYP4V2, CYREN, CYRIB, CYSRT1, DAGLB, DALRD3, DARS2,
DAZAP2, DBF4B, DBNL, DBR1, DCAF10, DCAF13, DCP1A, DCP1B, DCPH1, DCTN5, DCUN1D5, DDHD1, DDOST, DDX1, DDX18, DDX19A, DDX21, DDX25, DDX39B, DDX42, DDX46, DDX50, DDX55, DDX56, DDX60L,
DELE1, DENND6B, DENR, DEPDC4, DEPDC5, DET1, DFFA, DGUOK, DHFR2, DHPS, DHRS7B, DHTKD1, DHX16, DHX33, DHX36, DHX38, DHX40, DHX57, DHX8, DIAPH1, DIP2C, DIS3L2, DISC1, DLAT, DLL1,
DMAP1, DNAAF4, DNAAF5, DNAAF8, DNAH7, DNAI4, DNAJB6, DNAJC1, DNAJC14, DNAJC19, DNAJC2, DNAJC24, DNAJC25, DNAJC25-GNG10, DNAJC6, DNAJC7, DNAL4, DNTTIP2, DPAGT1, DPCD, DPEP1, DPH1, DPH2, DPH3, DPH7,
DPM1, DPM3, DPP8, DPY19L3, DRC2, DRC3, DRC4, DRC8, DRC9, DRG1, DRG2, DROSHA, DSCC1, DSTYK, DTD1, DTWD1, DUS2, DUS3L, DYNC2I2, DYNLL1, DYNLT2, DZANK1, E2F4, EAF1, EBNA1BP2,
ECD, ECHDC1, EDC3, EDRF1, EEF1A1, EFCAB6, EFCAB7, EFHC1, EHHADH, EHMT1, EIF1AD, EIF1B, EIF2A, EIF2B1, EIF2B2, EIF2B3, EIF2D, EIF2S1, EIF2S3, EIF3D, EIF3F, EIF3G, EIF3H, EIF3I, EIF3K,
EIF3M, EIF4E2, EIF5A2, EIF6, EIPR1, ELAC2, ELK4, ELOA, ELOC, ELP3, ELP5, ELP6, EMC1, EMC3, EMC4, EME1, EMG1, ENDOV, ENKD1, ENPP3, EOGT, EOLA2, EPB41L4B, EPN1, EPRS1,
EPS8, ERAP1, ERBB2, ERCC3, ERCC4, ERCC5, ERCC6L2, ERGIC1, ERGIC3, ERH, ERI2, ERLEC1, ERLIN2, ERMARD, ERP44, ESCO1, ESPN, ESYT1, ETFBKMT, ETFDH, ETS2, ETV1, EVA1C, EVI5L, EXD2,
EXO5, EXOC1, EXOC2, EXOC3, EXOSC2, EXOSC3, EXOSC4, EXOSC5, EXTL2, EYA3, EZR, FADS2, FAF2, FAM114A2, FAM120B, FAM135A, FAM149B1, FAM156A, FAM161B, FAM218A, FAM227B, FAM228B, FAM32A, FAM76B, FAM8A1,
FAM91A1, FAN1, FANCC, FANCL, FARS2, FARSA, FARSB, FASTKD5, FBXL12, FBXL17, FBXL18, FBXL9P, FBXO28, FBXO38, FBXO45, FBXO8, FBXW11, FBXW2, FCF1, FCHO2, FDXACB1, FDXR, FEM1A, FEM1C, FEN1,
FERRY3, FES, FIRRM, FKBP1A, FKBP2, FKTN, FMC1, FMN2, FMO4, FNDC3A, FNTA, FOXJ3, FOXRED1, FRA10AC1, FRMD4B, FRMD7, FRS2, FSIP1, FTSJ3, FUBP3, FUNDC1, FYRD1, FZD1, G2E3, G6PC3,
GABPA, GALC, GALK2, GALNTL5, GAR1, GAS2, GATAD1, GATB, GBA1, GCA, GCC1, GCC2, GCN1, GDAP1, GDAP2, GDI2, GDPD5, GEMIN6, GEMIN8, GFI1B, GFM1, GFM2, GGA1, GHITM, GIN1,
GINS2, GINS3, GIT2, GLA, GLG1, GLRX5, GLT8D1, GMEB1, GNAI3, GNG2, GNG7, GNL1, GOLGA1, GOLGA3, GOLGB1, GOLM2, GOLT1B, GON4L, GON7, GOPC, GORASP2, GOSR1, GOSR2, GPATCH2L, GPATCH3,
GPATCH8, GPBP1L1, GPD1L, GPNMB, GPR107, GPR137, GPR155, GPR173, GPR19, GPR21, GPS1, GPS2, GSPT2, GSTCD, GTF2A2, GTF2F1, GTF2H2C, GTF2H3, GTF2H4, GTF2I, GTF3C3, GTF3C5, GTPBP3, GTPBP4, GUCD1,
GVQW3, GXYLT2, GYS1, H2AC12, HAPLN2, HARS1, HARS2, HAUS1, HAUS6, HDDC2, HDGF, HEATR1, HEATR5A, HEBP2, HECTD3, HELB, HELQ, HERPUD2, HEXA, HGS, HIBCH, HIF1AN, HIGD2B, HIKESHI, HIPK1,
HIVEP3, HLTF, HM13, HMBOX1, HMGCS1, HMGN3, HMGN4, HMGXB3, HNRNPF, HNRNPH2, HNRNPUL2, HNRNPUL2-BSCL2, HOMER2, HPF1, HSBP1, HSP90B1, HSPA5, HSPA9, HSPBP1, HSPD1, HSPE1, HSPE1-MOB4, HTD2, HUS1, HYCC2,
ICE1, IDH1, IDH3B, IER2, IFNGR1, IFT20, IFT56, IFT70A, IFT70B, IFTAP, IGF1R, IGF2R, IGFBP2, IGSF21, IK, IKZF4, IL16, IL5, IL6R, ILDR1, ILF3, ILKAP, IMMT, IMPA1, IMPACT,
INCENP, ING4, INO80, INO80B, INO80B-WBP1, INO80C, INTS1, INTS12, INTS5, INTS9, INVS, IPO4, IPO8, IPPK, IQANK1, IQCK, IQGAP2, IQSEC1, IREB2, IRF2BP1, IRF6, IRGQ, ISLR2, ISY1, ITGA7,
ITGB3BP, ITIH3, ITPA, IVNS1ABP, JAGN1, JHY, JMJD4, JMJD8, JRK, KARS1, KAT14, KAT8, KATNB1, KBTBD2, KBTBD4, KCNJ10, KCNK1, KCTD10, KCTD5, KDM1A, KDM4D, KDM5A, KDM8, KHDC4, KIAA0825,
KIAA1143, KIF15, KIF18B, KIF20A, KIF2A, KIF3B, KIF4A, KIF5C, KIF9, KLHDC10, KLHL18, KLHL20, KLHL24, KLHL28, KMT5A, KNOP1, KNTC1, KRIT1, KRR1, KRT10, KRT10-AS1, KTI12, LACTB, LACTB2, LAMP1,
LAMTOR3, LARP4, LARP4B, LARS1, LARS2, LAS1L, LASP1, LCMT2, LDAH, LEMD2, LIG4, LIN7C, LIPA, LIPT1, LLPH, LMF2, LMNA, LNP1, LONP1, LONP2, LRIF1, LRPPRC, LRRC1, LRRC28, LRRC41,
LRRC46, LRRC47, LRRC49, LRRCC1, LRRFIP2, LRRIQ1, LRTOMT, LSG1, LSM5, LTBP4, LTK, LTN1, LTV1, LUC7L, LUC7L2, LUZP1, LYN, LYPD5, LYRM2, LYRM4, LYRM7, LYSMD1, LZIC, LZTFL1, MAD2L1BP,
MAEA, MAGED1, MAGOH, MAK16, MALSU1, MANBAL, MANF, MAP2K5, MAP3K11, MAP3K13, MAP3K7, MAP4K1, MAP4K3, MAP4K5, MAPDA, MAPK14, MAPK7, MAPKAP1, MARS1, MASTL, MB, MBD1, MBD2, MBD5, MBTPS2,
MCEE, MCMBP, MCRS1, MDH2, MDM4, MED10, MED15, MED18, MED19, MED21, MED23, MED27, MED30, MED31, MED4, MED6, MED8, MEGF8, METAP2, METTL14, METTL15, METTL16, METTL17, METTL18, METTL25,
METTL2A, METTL2B, METTL3, METTL6, METTL9, MEX3A, MFAP1, MFAP3, MGAT1, MGRN1, MIEF1, MIGA1, MIMS1, MINDY3, MINPP1, MITD1, MIX23, MKRN2, MKRN3, MLEC, MLST8, MMUT, MNAT1, MNS1, MOCS3,
MORC2, MORC3, MORN1, MORN2, MORN3, MPDU1, MPHOSPH10, MPLKIP, MPZL3, MRFAP1L1, MRM2, MRPL1, MRPL10, MRPL11, MRPL13, MRPL16, MRPL18, MRPL19, MRPL20, MRPL24, MRPL27, MRPL3, MRPL30, MRPL33, MRPL39,
MRPL43, MRPL44, MRPL47, MRPL51, MRPL52, MRPL53, MRPS10, MRPS14, MRPS16, MRPS18A, MRPS18C, MRPS21, MRPS22, MRPS23, MRPS31, MRPS33, MRTO4, MSANTD4, MST1, MTAP, MTBP, MTERF1, MTERF4, MTF1, MTF2,
MTFMT, MTFR1L, MTFR2, MTG1, MTG2, MTHFD2L, MTHFS, MTMR9, MTO1, MTOR, MTPN, MTR, MTRES1, MTRF1, MTRF1L, MTTP, MTX2, MTX3, MUL1, MVB12A, MYG1, MYL12A, MYL12B, MYL5, MYO19,
MYO1A, MYO3A, N4BP1, N4BP2L2, NAA20, NAA60, NAALAD2, NABP2, NAGPA, NANOGNB, NAPA, NAPEPLD, NAPSA, NAXD, NCAM1, NCAPD2, NCAPD3, NCAPH2, NCBP1, NCBP2, NCBP2AS2, NCKAP1L, NCSTN, NDC1, NDUFA13,
NDUFA2, NDUFAF7, NDUFAF8, NDUFB3, NDUFB5, NDUFB7, NDUFC1, NDUFC2, NDUFC2-KCTD14, NDUFS2, NDUFS3, NDUFS7, NECAP2, NEK9, NELFE, NEURL4, NEUROD2, NFE2L3, NFKBIL1, NFS1, NFYA, NFYC, NGDN, NHP2, NIF3L1,
NIP7, NKAP, NKAPD1, NKIRAS2, NKX2-2, NLE1, NLK, NLN, NMD3, NME1, NME2, NME6, NME7, NMNAT1, NOC2L, NOC3L, NOL10, NOL11, NOL12, NOL6, NOL7, NOL8, NOLC1, NOP10, NOP16,
NOP53, NOP58, NOSIP, NPAT, NPIPB2, NPRL2, NPW, NR1H2, NR2C2, NRBF2, NSA2, NSL1, NSMCE1, NSUN2, NSUN3, NSUN5, NSUN6, NTAN1, NTPCR, NTS, NUB1, NUBP1, NUBP2, NUBPL, NUCB1,
NUCKS1, NUDCD3, NUDT1, NUDT12, NUDT5, NUDT6, NUDT9, NUF2, NUMA1, NUP155, NUP214, NUP37, NUP58, NUS1, NUTM1, NVL, NXN, NXT2, OARD1, OCIAD1, OFD1, OR7A17, ORC2, ORC3, ORC4,
ORC5, ORMDL1, OSBPL11, OSBPL8, OSGEPL1, OTUB1, OTUD7A, OXA1L, OXGR1, OXLD1, OXNAD1, PALB2, PALMD, PAPSS1, PARG, PARK7, PARL, PARN, PARP1, PARP6, PARPBP, PARS2, PAXBP1, PCBP1, PCBP2,
PCLAF, PCNP, PCNX3, PCSK6, PCSK7, PCYT1A, PDCD11, PDCD2, PDCD6IP, PDCD7, PDE12, PDE4DIP, PDE6D, PDF, PDSS1, PDXK, PDZD11, PEF1, PEMT, PET117, PEX1, PEX12, PEX13, PEX14, PEX3,
PEX39, PEX6, PEX7, PFAS, PFDN6, PFKM, PGAM5, PGAP3, PGGT1B, PGS1, PHAX, PHB2, PHF12, PHF20, PHKA2, PHRF1, PICALM, PIGB, PIGBOS1, PIGC, PIGF, PIGG, PIGL, PIGM, PIGO,
PIGW, PIH1D2, PIK3C3, PIK3CA, PIK3R4, PIKFYVE, PIPOX, PLA2G15, PLA2G4C, PLD3, PLEKHJ1, PLEKHM3, PLGRKT, PLRG1, PMM1, PMM2, PMPCB, PMS1, PNISR, PNPLA8, PNPT1, POC1B, POC1B-GALNT4, POGZ, POLDIP2,
POLDIP3, POLL, POLQ, POLR1C, POLR2C, POLR2E, POLR2J, POLR2K, POLR2M, POLR3A, POLR3B, POLR3D, POLR3F, POM121, POMP, POMT2, POP4, POP5, PPAN, PPFIA4, PPID, PPIG, PPIH, PPIL3, PPIP5K2,
PPM1B, PPP1R11, PPP1R42, PPP2CB, PRDM2, PRDM4, PRDX5, PRIM2, PRKAR1A, PRMT6, PRP4K, PRPF18, PRPF3, PRPF38B, PRPF4, PRPF40B, PRPF6, PRPSAP1, PRR14, PRR14L, PRR3, PRRG2, PSCA, PSEN1, PSMA6,
PSMB1, PSMB3, PSMB4, PSMB5, PSMB7, PSMC1, PSMC2, PSMC4, PSMC5, PSMC6, PSMD1, PSMD11, PSMD14, PSMD6, PSMD7, PSMD8, PSMD9, PSME3, PSME3IP1, PSMF1, PSMG2, PSMG3, PTCD1, PTK2B, PTP4A1,
PTPN2, PTPRM, PTRH2, PTS, PUF60, PURB, PUS10, PUS3, PXMP4, PYCR2, QPCTL, QRICH1, QRSL1, QSER1, QTRT1, RAB11A, RAB27A, RAB40C, RAB5C, RAB5IF, RAB7A, RABGAP1, RABGEF1, RACGAP1, RAD17,
RAD18, RAD23A, RAD50, RAD51AP1, RAD51C, RAD52, RAD54L, RAE1, RAF1, RALA, RAMAC, RANBP1, RANBP6, RANBP9, RAP2A, RAPGEF6, RARA, RARS1, RARS2, RASIP1, RB1, RB1CC1, RBAK, RBAK-RBAKDN, RBBP5,
RBL1, RBL2, RBM22, RBM28, RBM45, RBM48, RBMX2, RBSN, RC3H2, RCHY1, RCOR1, RDH8, RECQL, REEP3, RER1, RERE, REXO4, REXO5, RFC1, RFC3, RFC4, RFNG, RGS5, RIMOC1, RINT1,
RIOK1, RLF, RMDN1, RMND1, RND1, RNF121, RNF123, RNF130, RNF144B, RNF150, RNF185, RNF214, RNF216, RNF24, RNFT2, RNGTT, RNH1, RNMT, RNPC3, RNPS1, ROMO1, RORA, RPA2, RPAP1, RPE,
RPF1, RPF2, RPIA, RPL18, RPL18A, RPL21, RPL26, RPL26L1, RPL27, RPL27A, RPL29, RPL3, RPL30, RPL31, RPL32, RPL34, RPL35A, RPL36, RPL36A, RPL36A-HNRNPH2, RPL37, RPL37A, RPL38, RPL4, RPL6,
RPL7L1, RPP14, RPRD1A, RPRD1B, RPS13, RPS14, RPS17, RPS18, RPS19, RPS19BP1, RPS20, RPS21, RPS25, RPS26, RPS27, RPS3A, RPS4X, RPS5, RPS6KC1, RPS7, RRAS, RRN3, RRP12, RRP15, RRS1,
RSL24D1, RSPH4A, RSPRY1, RSRC2, RTEL1, RTEL1-TNFRSF6B, RTF2, RTN4IP1, RUVBL1, RUVBL2, RWDD1, RYR3, S100PBP, SAAL1, SACK1H, SAMD10, SAMD4B, SAMM50, SAR1B, SART1, SART3, SASS6, SCAND1, SCAND3, SCAP,
SCARB1, SCFD1, SCFD2, SCG3, SCLY, SCN3B, SCNM1, SCO1, SCP2, SCRN3, SCYL2, SDAD1, SDC4, SDF2, SDF4, SDHAF2, SDHAF3, SDHC, SDHD, SDR39U1, SEC11A, SEC13, SEC14L1, SEC22B, SEC23B,
SEC23IP, SEC24A, SEC24C, SEC61B, SECISBP2L, SEL1L, SELENOH, SELENOK, SENP1, SENP7, SEPTIN1, SERP1, SERPINE1, SETD4, SETDB1, SETX, SF3A2, SF3A3, SF3B4, SF3B6, SFSWAP, SGO2, SGSM2, SGTA, SH2B1,
SH2B3, SHLD1, SHLD3, SHQ1, SIRT6, SKAP2, SKIC2, SKIC3, SKIC8, SLC15A4, SLC22A11, SLC25A16, SLC25A21, SLC25A32, SLC25A38, SLC25A44, SLC25A46, SLC27A5, SLC30A6, SLC30A7, SLC30A9, SLC33A1, SLC35A1, SLC35A2, SLC35B1,
SLC35E1, SLC35F3, SLC35H1, SLC39A13, SLC39A3, SLC39A9, SLC4A1AP, SLC68A1, SLC6A1, SLC71A2, SLC71A3P, SLC7A7, SLC9A1, SLC9A8, SLF1, SLFN12, SLFN13, SLIRP, SLMAP, SLX9, SMAP1, SMARCAD1, SMARCD1, SMARCD2, SMG7,
SMG8, SMIM12, SMIM26, SMIM7, SMIM8, SMNDC1, SMU1, SMUG1, SNAP25, SNAP47, SNAPC3, SNAPIN, SNF8, SNIP1, SNRNP200, SNRNP27, SNRPA1, SNRPB, SNRPB2, SNRPC, SNRPD1, SNRPD2, SNRPD3, SNRPE, SNU13,
SNX1, SNX11, SNX16, SNX19, SNX29, SNX3, SOCS7, SP110, SP2, SPAG8, SPATA2, SPATA33, SPATS2L, SPCS1, SPEF2, SPEG, SPHK2, SPIN3, SPMIP10, SPRING, SPSB3, SRA1, SRBD1, SRCAP, SRD5A1,
SREK1IP1, SRFBP1, SRGAP3, SRP19, SRP54, SRP72, SRPRA, SRRM5, SRRT, SRSF4, SRSF5, SSBP1, SSR1, SSR3, SSRP1, SSX7, ST13, ST20, ST7L, STAM, STAM2, STAT1, STAT2, STAT6, STAU1,
STEEP1, STIL, STK11IP, STK38L, STMN3, STMP1, STOML1, STOML2, STPG2, STRAP, STRIP1, STX10, STX12, STX16, STX16-NPEPL1, STX18, STX4, STX6, STYXL1, SUDS3, SUGCT, SUMF1, SUMO1, SUN2, SUPT16H,
SUPT4H1, SUPT5H, SUPT6H, SUPT7L, SUPV3L1, SURF6, SVOP, SYAP1, SYCE2, SYF2, SYNJ1, SYNJ2BP, SYNJ2BP-COX16, SYS1, SYS1-DBNDD2, SZT2, TAB3, TACC3, TACO1, TAF12, TAF13, TAF1A, TAF1C, TAF2, TAF3,
TAF8, TAF9, TAFA2, TAMM41, TANK, TARS1, TARS2, TATDN3, TBC1D15, TBC1D19, TBC1D22A, TBCEL, TBCK, TBL3, TBP, TBPL1, TCEANC2, TCERG1, TCF4, TCP1, TECPR2, TEFM, TENT2, TEPSIN, TERF2IP,
TEX14, TEX2, TEX22, TFAP2A, TFB2M, TFCP2, TFG, TFIP11, TGFB1, TGIF2, THADA, THAP1, THAP10, THAP12, THAP6, THBS4, THEM4, THG1L, THOC5, THUMPD1, THUMPD3, TICAM2, TIGD1, TIGD4, TIGD6,
TIGD7, TIMM10, TIMM23, TIMM23B, TIMM8B, TIMMDC1, TIPRL, TLN1, TM2D3, TM9SF4, TMA7, TMBIM4, TMCO1, TMED10, TMED7, TMEM101, TMEM109, TMEM121B, TMEM126A, TMEM127, TMEM128, TMEM129, TMEM161B, TMEM167A, TMEM167B,
TMEM168, TMEM18, TMEM184C, TMEM186, TMEM208, TMEM209, TMEM216, TMEM218, TMEM222, TMEM230, TMEM232, TMEM234, TMEM258, TMEM33, TMEM38A, TMEM39A, TMEM41A, TMEM41B, TMEM43, TMEM59, TMEM69, TMEM70, TMEM98, TMEM9B, TMUB2,
TMX2, TNFAIP1, TNFRSF10B, TNFRSF10D, TNFRSF12A, TNFSF9, TNKS, TNPO1, TNPO2, TNPO3, TNRC18, TNRC6A, TNRC6B, TOGARAM1, TOLLIP, TOM1L2, TOMM22, TOMM6, TOP3B, TOPBP1, TOR1A, TOR1AIP1, TOR1B, TP53RK, TPD52L2,
TPK1, TPRKB, TRA2B, TRAF1, TRAIP, TRAJ7, TRAPPC10, TRAPPC12, TRAPPC13, TRAPPC2, TRAPPC2B, TRAPPC4, TRDMT1, TRIM11, TRIM15, TRIM16, TRIM23, TRIM33, TRIM35, TRIM4, TRIM41, TRIM44, TRIM55, TRIM59, TRIM68,
TRIP4, TRMO, TRMT10A, TRMT10C, TRMT11, TRMT112, TRMT13, TRMT2A, TRMT44, TRMU, TRO, TRPM6, TRPV1, TRUB2, TSC1, TSFM, TSG101, TSGA10, TSHZ2, TSLIG2, TSPAN19, TSPAN31, TSR1, TSR2, TSSC4,
TSSK6, TSTD2, TTC1, TTC13, TTC14, TTC17, TTC21B, TTC23, TTC23L, TTC3, TTC31, TTC32, TTC39A, TTC4, TTC5, TTC9C, TTF1, TTI1, TTI2, TTK, TTLL1, TTLL12, TTLL13, TTLL4, TTPAL,
TUBA1A, TUBA1C, TUBGCP3, TUBGCP6, TUFM, TULP2, TUSC3, TUT1, TWNK, TXLNB, TXN2, TXNL4B, TXNRD1, TYK2, TYW3, U2AF2, U2SURP, UBA1, UBAC1, UBB, UBC, UBE2G2, UBE2J2, UBE2L3, UBE2Q1,
UBE2V1, UBE3B, UBE4A, UBL5, UBOX5, UBP1, UBQLN1, UBR1, UBR7, UBXN1, UBXN2B, UBXN6, UBXN8, UCK1, UFC1, UFM1, UGDH, UGGT1, UHMK1, ULK4, UMPS, UNC45A, UNC50, UQCC1, UQCC4,
UQCRH, URB1, URM1, UROD, UROS, USE1, USF1, USP11, USP15, USP16, USP19, USP30, UTP23, UTP25, UTP3, UTP4, VARS2, VGLL3, VIPAS39, VIRMA, VMA12, VMP1, VOPP1, VPS13B, VPS25,
VPS26B, VPS26C, VPS33A, VPS33B, VPS37B, VPS39, VPS41, VPS45, VPS4B, VPS51, VPS52, VPS53, VPS72, VRTN, VTA1, VWA8, WAC, WARS1, WARS2, WASHC2A, WASHC3, WDFY2, WDR11, WDR18, WDR24,
WDR25, WDR27, WDR3, WDR36, WDR37, WDR45, WDR46, WDR48, WDR53, WDR62, WDR70, WDR73, WDR76, WDR82, WDR83, WDR83OS, WNT8A, WRAP73, WWP2, XKR6, XKR9, XPC, XPNPEP3, XPOT, XRCC4,
XRN2, YAE1, YARS1, YEATS2, YIPF3, YIPF4, YJU2, YKT6, YLPM1, YME1L1, YTHDC1, YTHDF3, YWHAB, YWHAZ, ZBBX, ZBED8L, ZBTB26, ZBTB37, ZBTB40, ZBTB43, ZBTB45, ZBTB6, ZC3H10, ZC3H13, ZC3HC1,
ZCCHC4, ZCCHC9, ZDHHC4, ZDHHC7, ZER1, ZFP69, ZFYVE26, ZFYVE27, ZGPAT, ZHX1, ZHX1-C8orf76, ZIK1, ZKSCAN1, ZKSCAN2, ZKSCAN3, ZKSCAN4, ZKSCAN5, ZKSCAN7, ZKSCAN8, ZMYM4, ZNF112, ZNF12, ZNF133, ZNF134, ZNF138,
ZNF143, ZNF16, ZNF160, ZNF165, ZNF175, ZNF180, ZNF19, ZNF197, ZNF2, ZNF205, ZNF211, ZNF212, ZNF213, ZNF215, ZNF221, ZNF222, ZNF223, ZNF225, ZNF226, ZNF227, ZNF229, ZNF23, ZNF233, ZNF234, ZNF235,
ZNF239, ZNF251, ZNF256, ZNF26, ZNF263, ZNF264, ZNF266, ZNF268, ZNF274, ZNF280B, ZNF280C, ZNF283, ZNF285, ZNF286A, ZNF3, ZNF302, ZNF304, ZNF318, ZNF320, ZNF321P, ZNF326, ZNF331, ZNF334, ZNF343, ZNF35,
ZNF354C, ZNF384, ZNF391, ZNF394, ZNF407, ZNF408, ZNF410, ZNF416, ZNF431, ZNF432, ZNF445, ZNF451, ZNF461, ZNF48, ZNF480, ZNF485, ZNF490, ZNF501, ZNF502, ZNF506, ZNF512, ZNF513, ZNF514, ZNF525, ZNF528,
ZNF529, ZNF530, ZNF543, ZNF544, ZNF547, ZNF549, ZNF550, ZNF551, ZNF557, ZNF561, ZNF562, ZNF568, ZNF572, ZNF576, ZNF577, ZNF578, ZNF579, ZNF580, ZNF581, ZNF585A, ZNF586, ZNF587B, ZNF593, ZNF594, ZNF596,
ZNF598, ZNF599, ZNF605, ZNF610, ZNF616, ZNF619, ZNF620, ZNF621, ZNF625, ZNF625-ZNF20, ZNF646, ZNF655, ZNF668, ZNF675, ZNF677, ZNF678, ZNF688, ZNF689, ZNF701, ZNF707, ZNF708, ZNF717, ZNF721, ZNF736, ZNF740,
ZNF747, ZNF764, ZNF772, ZNF773, ZNF776, ZNF778, ZNF780A, ZNF780B, ZNF787, ZNF791, ZNF800, ZNF805, ZNF816, ZNF829, ZNF836, ZNF84, ZNF841, ZNF85, ZNF850, ZNF880, ZNHIT2, ZNHIT3, ZNRD2, ZRANB2, ZSCAN12,
ZSCAN16, ZSCAN21, ZSCAN23, ZSCAN25, ZSCAN30, ZSCAN5A, ZSCAN9, ZWILCH
